Crus I, left, paravermis
Homo sapiens, Harmonizome dataset Allen Brain Atlas Adult Human Brain Tissue Gene Expression Profiles

Set type: tissue
Association: gene-tissue associations by differential expression of gene across tissues
Measurement: gene expression by microarray

High expression (1641):
TRIM72, TPCN2, SMC5, LYSMD1, MED1, MKRN2, NUP62, MAP2K6, TRMT1L, NANOGP1, HNRNPA1P33, MTRF1, VCAN, KLRG1, SLC9A3-OT1, UBA2, CATSPERG, MALT1, MAD2L2, MTCL1, ZNF337, PRUNE1, TBC1D2B, PCSK9, KDM4C,
LINC02078, FKBP14, NBPF11, CAPN15, FAM50B, SLC43A3, TOP2B, ZNF343, TRIM55, KAT7, WDR33, MBTPS1, NRG4, GNE, HP1BP3, SART3, GRK5, NCAPD3, SF1, LOC728100, URB2, PCDHA9, H2BC5, LOC100131510, UHRF2,
RBM8A, RBFA, CARMIL1, SRSF7, ZBED8L, ZNF142, MICU1, SIDT2, MED17, KDM2B, MICAL3, NACA2, ANO1, ZNF34, PTCH1, SMAD1, XRRA1, HAUS8, SUZ12, CRHR1, EDEM2, BLM, SNHG12, TUB, SRCIN1,
IGHMBP2, DMTF1, TSTD2, PPM1B, GPT, BAZ1B, MKNK2, ABHD16A, HARS2, HNRNPA0, ZNF627, NBPF15, SYCP3, EEF1A1, TRA2B, CST6, ZNF671, SYF2, SLC66A1, HNRNPM, SRRT, ANKHD1, ZNF12, KLHL28, NFKBID,
SPRY2, ATP6V1G2, HSD17B11, RPL11, ELP1, SNW1, ZNF77, KIF20B, TBC1D22B, POLR1D, DDX31, PAN3, NAB2, SCUBE2, FAM226A, IER3IP1, METTL3, SYNE2, ZNF556, PDLIM3, NUP58, RIC3, TFAP2A, GPHRB, CTSF,
ZNF304, COQ8A, PXN, LCAT, SRSF11, ZNF439, NOL11, CREBZF, P3H4, NR6A1, TNPO3, MACROH2A2, CDC42EP4, NEU1, CRK, POLG2, PLAGL2, BTF3P11, ST20, H2BC8, CRAMP1, HTR5A, SVEP1, BIVM, CEP68,
FBXO4, KCND2, SYCE2, NUDT6, PDZK1, BAGE, TTF1, CROCCP2, CHAMP1, RTL5, USH1G, NOA1, CBS, RSF1, EEFSEC, EIF2S2, TUT4, HNRNPH1, CBLB, SLTM, KDM6B, SNHG28, DDX39B, CNTN6, FUT4,
CNOT2, GPAT4, ACVR2B, FUS, H2BW2, SHCBP1, RFC4, SNHG29, H2AC8, LETM2, LRCH1, SLC75A1, DDX19B, SLC10A2, COL13A1, RBM4B, CLSTN3, EPB41L5, GNB3, ARSK, FAM184A, SMNDC1, USP15, EOMES, EP300,
MLH1, FAM110B, AMY2A, HNRNPA1, DVL2, PDXDC1, KARS1, PIGS, KIF1B, BAG5, BMP4, KBTBD4, RPL37A, DRAM2, SMCP, ESYT3, LRRC47, CBR3, CIRBP, MED30, TRIM11, APRG1, PSD3, YEATS2, NXF1,
RABGGTB, FANCE, RNF146, ACKR1, MIEF1, HNRNPA3, KHDC4, TMPRSS9, ZSCAN22, GSE1, PCDHGB6, PRC1, ALG10B, MED23, FREM1, PRPF3, IGF2BP2, LMBR1L, LOC157562, USP42, ARAF, TAF2, ILF3, RPL17, ZSCAN26,
ZNF398, MARCKS, P4HB, RAB33B, PIGH, MCM2, HIRA, STMND1, DNMT3B, ARHGAP4, SLC24A5, CCDC117, MICU2, MTHFR, TERF1, ZFAS1, SDF4, GEMIN2, VEPH1, TBCCD1, EIF3E, NBPF1, PUS7L, REPS1, MUS81,
EXOSC8, MICA, RAB28, LOC100130357, ZNF793, RPIA, AKAP9, INPP5E, LCLAT1, BTBD7, TDP2, RAF1, LRCH3, ANP32AP1, LOC645937, CDC25B, ZNF589, ZNF28, HDX, SOX4, CTDSP2, ADAT2, NAA60, SFRP1, PRIM1,
FAM156A, CUL3, NUAK2, ERCC4, SHPRH, TSPAN1, ENO2, RPS21, LOC114224, TTC31, H3-3B, LOC81691, IL7, LEO1, RNF111, ZIC1, QRICH1, POLR2B, H2BC15, PLCG1, RPL6, FUT2, FOXD4, CCDC85C, R3HCC1L,
SLC2A12, HFM1, GOLGA4, YEATS4, DSCR10, ELAVL3, RPL15, NUP107, GKAP1, NHEJ1, NEBL, FGF20, ISG20L2, BEGAIN, KAT5, ZSWIM1, NUP153, ZNF251, LHFPL6, OBI1, FCRL6, ZNF564, PLXNB2, ANKRD36C, RPL9,
LINC00667, PCBP1, CYB5A, IFNLR1, CCNE1, PKN3, H3C13, ZC3H4, ANAPC10, ALG10, ACP7, TOP6BL, PGCKA1, NANOG, CCT2, CHIC2, GTPBP2, FAM13A-AS1, HELQ, C18orf15, KAT6A, RUMY4, EED, DUSP12, HMGXB4,
TMSB15B, TCEA2, MEPCE, ALS2, DNMBP, GRM1, CCNJ, CIDEB, LOC401010, CCDC148, CDHR3, NDP, LOC646127, ARMC8, LRRC37BP1, LTBP3, PCMTD2, CHTOP, ZNF205-AS1, TRAPPC8, SVBP, LIN52, EMC3-AS1, NUP54, MTCL2,
HNRNPA1P12, RPL36AL, HSCB, MTO1, HSD17B13, CYP2E1, TRAPPC2, UTP18, AMY1B, TMEM39A, UCKL1, PRRC2C, PDK2, MICB, EPB41, NRIP1, PCBP2, INO80, UCK1, ROR1, ZNF143, TPR, DEK, NUP160, CHD4,
BLMH, POLE, LIN7C, NBEAL2, ZNF514, FOXJ2, SYT12, FSCN3, DOP1A, RPL5, PLGLB2, POLR3F, NEMP1, PLCL2, AMBRA1, EPC1, RPL18, KCND3, SETD2, FAM241B, RSBN1L, CSNK2A3, FOXN3, ZNF585A, EPM2AIP1,
LINC00473, H2BW4P, CT45A3, TARDBP, BCL9L, NT5C1A, ACD, RBBP6, YAE1, AQR, OR10K1, PTEN, HACD1, DPY19L1P1, DNAJC12, MEN1, MATCAP1, DUSP4, SON, CCDC88B, LINC00623, ENTR1, SLC9D1, PPT2, ARHGEF33,
RPS4X, WTAP, SNRNP200, STPG4, RPL3P2, SUMO2, H2BC10, HNRNPDL, LXN, RPL34, MRNIP, ZFC3H1, PRKAB2, ZNF596, KLHL23, BANK1, GABRA6, NUCLEOLIN, GLI1, ZBED4, SMC3, RBM26, MYT1, TMEM81, VPS26A,
THAP7-AS1, PGM1, DKFZP586I1420, RBM39, DEPDC5, MBIP, ASPH, HECTD1, GOLGA8A, VPS45, PURG, HNRNPA3P1, ANKRD10, RIC1, SPSB2, ZNF282, ZNF222, DCP2, FLJ37201, ELF2, DENND4C, ZBTB14, RPL22, ZBTB34, MRFAP1L1,
DIDO1, GATAD2B, RPS3, PCCA, NRXN2, U2AF1, PREB, RBM7, TTC17, BRPF3, ELMO3, ZFYVE26, ZNF236, MB21D2, PRSS38, USP3, ALDH1A1, CAMSAP1, LPCAT3, DCAF13P3, FBXL5, TRMT10B, AKAP8L, H2AC25, SLC9A8,
CIC, C17orf58, RPS7, CRYGS, KLHL3, NIPAL3, ANKRD12, PGBD1, CNOT6, LSM14B, TDRD6, RNF115, CGGBP1, TXNL4B, HNRNPD, ATOSA, MAP3K12, APMAP, RESF1, LINC00900, MAML1, C1QTNF3, SDHAF1, LOC150776, BIRC6,
TINF2, NCOA5, LINC00615, ZNF582, CD40, H4C1, PRPSAP2, SLAIN2, STK10, RPL7, PUM2, CDC26, CCT4, CLK2, PIGZ, MLLT10, BEND3, TTLL1, PROSER1, SMAD4, HNRNPH3, C3orf18, C11orf58, H2BC18, TRPM7,
C14orf132, DDX46, ANKRD23, CYP26B1, ABHD6, USP47, ABCC5, EPHB3, TUBGCP2, TIMP4, SLC39A1, EPC2, POLR3C, ZNF451, FANCA, WASF3, PKD2, MGARP, TBL2, POLA2, FKBP3, TENT4B, ASB7, NCOA6, TRIM17,
HPS4, ZNF250, IBTK, PRPF38B, MSANTD2, CNPPD1, CIART, ZNF836, PCBP4, FBXO5, AREL1, EPB41L4A-AS1, ANKRD28, USP44, AQP3, NOVA1, GNRHR2, PTPN18, SND1, AP5B1, PELI2, STH, TSC22D3, COQ8B, ZNF274,
DUSP11, ILF3-DT, TENT4A, MROH8, STAC3, LOC100289230, LOC649294, CNBP, PSIP1, FAAH2, ZNF761, SLC25A44, ZNF300, XPNPEP1, RINT1, ZNF546, ZNF407, EIF2B4, PILRA, PAG1, IFFO2, DCLRE1B, SMPD2, RALGDS, SGF29,
NRF1, RBM12, DCAF8, CTBP2P5, MAP3K9, HMGN2, PHC2, ZFP91, ESCO1, FGF5, USP1, RBM25, CREB1, ZC3H7A, RALGAPB, DOP1B, UNK, H4C3, RNF34, RPS8, PI4KB, SF3B3, SLC38A9, AFG2B, MED22,
GRIA4, MYEF2, WDR11, MFAP1, DDX47, SLC1A6, CASP8AP2, SHMT2, PGM5-AS1, PFAS, DEPP1, STAG2, SPINT1, DIS3, LMAN2L, TLE5, H4C5, PDLIM2, SOCS5, RBBP4, PWWP2A, H3C8, TEX30, RPL4, LINC01003,
SIRT1, LINC00526, MORC3, BRME1, KIF25, RPL21, PDE4DIP, THAP6, PAXIP1-DT, RPS6KB1, CATSPER2, MIOS, NEUROG2, MMADHC, ERP44, USP49, ZBED5, KNSTRN, TRAPPC11, TAS2R20, HSPA14, CA3, PTBP2, KIN, PRSS30P,
NME6, CGRRF1, ULK3, TMEM163, RUNX1T1, SLC37A1, RPS27A, ANK1, NUDCD1, ZNF212, WDCP, ZNF721, MED6, RMND5A, CBLN1, RASSF7, SNHG8, NBPF10, ZNF292, ADAMTS5, KAT8, EXOSC7, LOC646670, LOC100131289, ING3,
ELP4, UIMC1, HEATR3, XRCC1, CA4, AP4B1, DOLPP1, MORN1, MED13L, GIPC3, GPR171, GALNT13, ZCCHC4, PTCHD1, HMGN2P46, PHKG1, MNAT1, UNC79, DROSHA, NAA16, CRIP3, LINS1, RBMX2, SLC25A41, ARMC7,
RNF103, HNRNPA1L2, OSER1, SENP7, EEF1AKMT2, LOC100132705, SMCHD1, ZNF302, TAF4, PARD6B, ERGIC2, PER2, PRSS55, CARD17P, ALPL, PDRG1, SETD1A, COMMD3, SFPQ, GALNT5, LGALS3, COIL, ANAPC16, CCT3, HNRNPA2B1,
RPL12, ZNF876P, MTERF4, SINHCAF, ANKRD36B, LSM6, NUP210, PDE10A, SKI, ZNF207, GFPT2, PRP4K, POLR2D, SENP1, TPRKB, COQ10A, SPIN3, PDIA2, POLD2, C3orf62, SMPD4, JADE1, FBXL22, ELMO2, GCN1,
CLK4, NBPF8, DGKE, CYP39A1, SS18L1, POLH, RPP14, LOC730268, PCDHA8, YTHDC1, GARRE1, KRT10, LOC100133131, C2orf42, ZKSCAN7, FAM13A, LOC100128239, SETDB1, NAA35, ZNF76, PCDHAC1, CDKN1B, MINDY2, RWDD4, SKOR1,
DNM3, IRS1, PDC, HERPUD2, AFG3L1P, LGR4, SNCAIP, ZUP1, LOC171391, USP34, BPTF, LINC01560, EDRF1, LINC01000, SUN1, ZC3H12A, UAP1, HINFP, ORM1, MCU, SEMA4C, AXIN1, ZNF823, TTI2, ZBTB39,
IGSF21, MXD4, FXR2, ERCC5, CEP78, FAM218A, INPP5J, BACH2, RPS6KL1, MBTD1, MGAT2, CDC23, PLGLB1, GPATCH1, NKAPD1, RAPGEF6, CCNL1, TM9SF2, ABT1, CDH23, RRM1, MYNN, EEF1G, DAZAP1, POLR2H,
GID8, RLF, COX10, LAMB1, TMEM161B, EAPP, MEG3, ATAD2B, C1orf220, KANSL1, ZSCAN25, CHAF1B, GGA1, USP16, CGN, HDAC6, LINC00115, TEKTIP1, INSR, MAGOHB, MPP4, CDK8, RBM14, KDM3B, TRIB3,
SNX15, ZIK1, NMRK1, NUP188, ZNF418, PAFAH1B3, OSGEPL1, RRN3P1, FBXL12, NAE1, ALOX5, LINC00597, MBD4, SMURF2, METTL17, NUP98, CSPP1, IGBP1, NOAZFP, INTS6, BFAR, ENO3, GABPB1-IT1, B3GALNT2, KCTD6,
ZNF655, PIGU, ST6GALNAC4, CUL4A, SF3A1, CDIPT, FAAP100, FRS3, ZRSR2, ELP5, NXPH3, H3-5, ZNF134, TMSB15A, HMCES, ERVW-1, ZNF211, SUSD6, COG4, KMT2B, KLK8, RBM38, FBXO17, TRNAU1AP, RBM15,
REL, FLNB, ZNF74, CALN1, HCG27, MCTP1, PRKRA, PABPN1L, BDNF, BCL2A1, VIPAS39, INTS10, MBD5, ARFGAP3, TRMT2A, FBXO31, ZBTB41, FBXL6, MPP3, KDM6A, ZCWPW1, USP28, UHRF1, MGC16142, ZSCAN16,
LAS1L, ZNF521, VPS53, CCSER1, ARF6, CRYZL1, C2orf68, DSCC1, TIAM1, PRPS1L1, H3C1, JMJD1C, MACF1, CCDC144A, TSKS, SNHG7, PNISR, ARFGEF3, RANBP1, IQSEC3P3, ERCC6L2-AS1, USP32P2, NINL, ZNF501, ZNF232,
ZNF552, INSM1, MRGPRF, ZNF112, PCLO, KBTBD7, DHX29, AGAP9, SMDT1, ZFYVE28, BTAF1, UBAC1, PTCD1, PSMA1, SMYD4, KRTAP4-2, ZIC5, KLHL34, ARID4B, MAB21L1, BLOC1S4, EZH1, FEM1A, SNRK, PLD5,
TRMT44, RPL13AP20, SYNCRIP, SLC35E4, PRORSD1P, POU5F2, H3Y1, ZNF445, PAXIP1, ZBTB48, AP4S1, RPL7A, H2BC26, SNHG17, SS18L2, LAGE3P1, MEIS1, ACSF2, NUP42, SPATA9, COG6, LYSMD3, DDIT4, RPL10A, RFLNA,
FAM131B, DDX56, CEP131, FABP7, ZBTB44, LRRN4CL, PILRB, ATAD5, TMEM25, ABCD2, XRN1, AMMECR1L, LOC346329, PISD, PRSS22, LOC441728, FNBP4, PHF20, SALL2, TXNRD2, TRANK1, RC3H1, MPV17L, SLC16A13, CTC1,
GRIK2, SLF1, RBMXL1, NKTR, PYDC1, SESN1, ZSCAN9, SUGP1, SMARCD2, ZNF562, NFIA, ZGLP1, SMG1, DOK4, LOC100133299, ARID2, IARS1, TBC1D3F, ZNF433, RNF8, HPX, DCLRE1C, GNPNAT1, TRIR, SLC7A5P2,
MARS2, PARK7, TDRKH, GLCCI1, LCOR, EGFL8, MCMBP, PRH1, LOC284837, SPTSSA, CNEP1R1, AURKC, SLC26A6, LUC7L2, MGAT4A, TDG, GPLD1, MIIP, GRK4, LOC100131471, ZNF781, ERCC3, CA10, PDE6D, LUC7L3,
MEGF11, JPT1, CPLANE1, PGC, TPD52L2, PCGF6, MYO5C, TIMM9, PHTF1, PLPP6, H3-3A, QRSL1, XKR7, MANBA, CHD7, SND1-IT1, GDF10, SMG1P1, THSD1, SRSF3, GTPBP1, ZMYM6, RAB43, CATSPERQ, PDCD6,
CEP128, STX3, DTYMK, ZNF235, NARS2, SPINK6, SLC25A27, UPF3B, EEF2K, NAA15, TCF19, GIT2, HOMER3, BAZ2A, POFUT3, KHDRBS1, CLK2P1, ZMYM5, BSDC1, ERC1, RNF43, HDHD3, FSD2, INIP, CALML4,
SPEN, FAM76B, FANCM, CYP2R1, MTPAP, CSK, COPB1, LIPJ, CCDC144NL, C5orf46, SLC35G2, ZNF320, ZNF266, ZDHHC2, KIF15, DACT1, LOC283588, SRRM1, BEND7, PPFIA1, GRM4, PHKA2, ZNF644, CENATAC, YRDC,
GPR137C, LMBRD1, ZNF827, H3C11, IGSF9B, ZDHHC21, NELFCD, CNOT10, ING4, ZNF528, BARHL1, ATL2, CSNK1G1, POLG, REV3L, CXXC1, ZNF219, CCT7, EIF3A, XPA, YY2, KDM4B, LOC441722, KLHL22, ANKRA2,
POT1, TMED4, SMYD3, BTD, ZNF281, PDLIM1, DDX27, L1TD1, ZNF566, ANKRD49, TBP, LINC00312, IPO9, E2F4, ZDHHC13, TFB2M, ATRIP, NT5C3A, NFX1, STAG3L4, PHIP, ZNF23, AP1G2, ZIC2, PLA2R1,
B4GALT1, HAUS5, METTL13, B4GALT3, PCDHGA11, PLEKHA8, MIR124-1HG, RNF112, GUCA2B, POP1, EIF2B1, ATP2A3, CADPS2, ZNF669, ARHGEF10L, HNRNPU, LAMC2, DHX9, PTK2B, PDE7A, SMIM19, ECHDC2, LTA4H, ANGPTL7, RFXAP,
SCN2A, MTMR3, SLC26A5, ERRFI1, USP48, KAT6B, CHGB, SNRNP40, RNF148, SLC8A2, TMEM9B, CPNE1, RPS6KA4, EMD, RPS3A, RAX2, POLDIP3, RBM23, TET1, NRK, SPDYE5, PCGF3, THUMPD2, VHLL, PRPF39,
HPCAL1, ZNF329, MMS19, DENND4A, SEC22A, EMSY, NGLY1, CYB5R4, GNPDA2, SUMO4, TCAM1P, CARS2, SLC25A38, SYCP2L, ADAM9, NR1D2, CCDC107, GABPB1-AS1, RIT2, PRIMPOL, RMP64, TGS1, DGCR5, ABCA5, CEP192,
EIF2S3, PROM2, RPL35A, ZNF678, TRMT11, AKT1, GOSR1, SUV39H2, AFTPH, SRGAP2C, ABCD4, DEPDC1, PIP4P2, WIPI1, CYGB, FASTKD1, RPAIN, GGA2, MAGEE2, POMT1, RRN3, LOC100288893, KANSL2, SLC10A5, SRSF10,
RBM5, CLIP1, UTP6, ALAS1, RPA1, MDK, SMIM13, INTS11, SAMD14, TFDP3, ANKK1, MON2, FLT3, MAGOH, CEP85L, METAP2, TEFM, PWP1, PIK3IP1, CCNG2, BDP1, FLYWCH1, UBE2I, TRIM46, CRB1,
THOC3, TMEM185A, ZBTB8A, RGL2, ELP6, TRABD2B, EIF3L, THAP11, SCMH1, ANP32E, NSMAF, PLEKHO1, FANCC, PCDHA11, PCNA, DUSP5, H3P6, SLC25A17, CCDC142, ZNF280C, MAMDC4, DNMT1, DHPS, PPA1, WRAP73,
PCDHGB8P, RCE1, TRIM52, BRD1, JTB, RETREG3, GPBP1, TSPAN9, CPSF1, NHERF1, MAIP1, CSNK1A1, TOPORS, ST7-AS1, AAAS, RXRB, ZNF563, SNORA70, SEC24B, GPSM1, SPSB3, ZFAND2B, LOC648771, MTHFD1L, BRWD3,
COQ3, PKLR, TMEM218, TMEM128, MSH6, BMPER, VN1R1, UPF1, PCDHGB7, HKDC1, MEX3A, KRTCAP3, ICA1L, PRPF38A, TAF5, WAPL, MAP3K4, CWC22, FAM135A, PSG3, STK17A, MCF2L, C10orf62, H3C3, EML5,
CWF19L2, DIPK2A, SIRT4, LOC285074, C20orf204, GTF2A1, BDH1, NVL, USPL1, RBAK, GPR107, VIT, PAGR1, ZNF180, FCHO2, PPP6R3, ARRDC3, SREBF2, DHX16, HIPK1, KDM7A, AGO2, ARAP3, EIF1AX, PER3,
ZNF677, TBC1D3, CCNL2, ALG6, REV1, PRDX3, ASCC1, SART1, BAK1, PCF11, GRM6, SPOP, DEPDC1B, MAP3K21, NRXN3, NUP205, SEC24A, MED25, GSTA4, BMS1P1, WDR59, HOOK1, KATNBL1, RAD23B, XYLB,
PRR14, HNRNPA1P35, MGAT4B, ESPN, APOA5, CTDSPL, BTBD17, CD2AP, RPL14, CASP12, SGCZ, FGFRL1, HECTD4, C2CD5, LOC151174, CA1, AVIL, CRY1, OSGEP, IL16, ARL17A, NGDN, SSH3, DDX20, DND1P1,
YJU2B, ZNF681, SCLT1, SLC71A3P, UBN1, CNTLN, DDB2, ZNF767P, ZNRF3, APOBR, MADD, TOR1B, GZF1, TRA2A, SNIP1, EIF3LP3, CPN2, SNRPB, DNAJC17, PM20D2, GTF2F1, PPP6R2, FANCD2, CREB3L4, TTC7B,
C11orf52, TBC1D20, MAPK14, MTERF2, SYCP1, EIF4B, RRAGD, MLXIP, NCAPH2, LRRC3B, TRIM7, TRIM62, DDX17, MATCAP2, TARBP2, SRPK1, CSTF1, HEXIM2, KAZN, DNAH11, ZDHHC7, ZBED8, FLCN, EXPH5, SCNN1G,
RRP15, PHC3, RAD54L2, TARBP1, ARHGEF19, AXIN2, SNRPA1, CTBP2P4, CENPM, CARD16, TMEM259, COX19, TMEM62, ZNF121, SLC35F4, CACNG2
